microRNA set: AUUUCAG
Species: Homo sapiens
Database: miEAA, miRBase Seed family mature

microRNAs (1):
- hsa-miR-205-3p
